learning or memory
Homo sapiens, Gene Ontology annotations

The acquisition and processing of information and/or the storage and retrieval of this information over time.

Identifier: GO:0007611
Parent terms: is a behavior; is a cognition
Child terms with annotated genes: learning (95); memory (87); learned vocalization behavior or vocal learning (9)
Aspect: biological process
Evidence codes: IDA direct assay; IEA electronic annotation; IGI genetic interaction; IMP mutant phenotype; ISS sequence or structural similarity; NAS non-traceable author statement; TAS traceable author statement

Genes annotated directly (26):
- AGER (advanced glycosylation end-product specific receptor): involved in, IGI with APP (happens during prime adult stage) PMID:15457210; IEA
- SLC2A4 (solute carrier family 2 member 4): acts upstream of or within, ISS
- GALR3 (galanin receptor 3): involved in, TAS PMID:9722565
- CRH (corticotropin releasing hormone): involved in, TAS PMID:7477348
- PSEN1 (presenilin 1): involved in, IGI with PRNP, APP PMID:20445063; IGI with APP, GRM5 PMID:24012003; IGI with APP, UniProtKB:P97484 (occurs in adult organism) PMID:24052308
- APP (amyloid beta precursor protein): involved in, IMP PMID:11880515; IGI with AGER (happens during prime adult stage) PMID:15457210; IMP (happens during prime adult stage) PMID:15457210; IGI with ComplexPortal:CPX-1134, UniProtKB:P49582 (occurs in hippocampal formation) PMID:19118188; 8 more
- CHRNA7 (cholinergic receptor nicotinic alpha 7 subunit): involved in, ISS (happens during late adult stage); ISS (occurs in hippocampal formation; part of response to amyloid-beta); ISS (happens during prime adult stage); IEA
- GRIN2A (glutamate ionotropic receptor NMDA type subunit 2A): involved in, TAS PMID:7816096; IEA
- PTEN (phosphatase and tensin homolog): involved in, ISS PMID:16675393
- DKK1 (dickkopf Wnt signaling pathway inhibitor 1): involved in, ISS (happens during late adult stage); IEA
- DRD3 (dopamine receptor D3): involved in, NAS PMID:14681904
- TTBK1 (tau tubulin kinase 1): acts upstream of, IMP (happens during prime adult stage) PMID:19118186
- LILRB2 (leukocyte immunoglobulin like receptor B2): involved in, ISS (happens during prime adult stage; occurs in adult organism) PMID:24052308
- CRHBP (corticotropin releasing hormone binding protein): involved in, TAS PMID:7477348
- B2M (beta-2-microglobulin): involved in, IDA (occurs in hippocampal formation) PMID:26147761; ISS (occurs in hippocampal formation); IEA
- MAPT (microtubule associated protein tau): involved in, IMP (happens during sexually immature stage; happens during prime adult stage) PMID:26704708
- SLC8A3 (solute carrier family 8 member A3): acts upstream of or within, ISS
- GALR2 (galanin receptor 2): involved in, TAS PMID:9480833
- GRIN2B (glutamate ionotropic receptor NMDA type subunit 2B): involved in, TAS PMID:10485705; ISS (occurs in hippocampal formation)
- EPHB2 (EPH receptor B2): involved in, ISS (occurs in dentate gyrus of hippocampal formation); IEA
- SLC8A2 (solute carrier family 8 member A2): acts upstream of or within, ISS
- MAPK1 (mitogen-activated protein kinase 1): involved in, NAS PMID:11404397
- ADCY8 (adenylate cyclase 8): involved in, TAS PMID:8076676
- MME (membrane metalloendopeptidase): involved in, IGI with APP PMID:24825898
- PICALM (phosphatidylinositol binding clathrin assembly protein): involved in, ISS PMID:26005850
- GATM (glycine amidinotransferase): involved in, IMP PMID:26490222

Genes annotated directly: involved in, IEA (14):
ABL1, AMFR, CALB1, CASP3, EP300, GHSR, GLP1R, GPI, GRPR, NTRK1, PRKCA, PRKCG, TACR1, UCN

Genes annotated directly: involved in, ISS (7):
- EGFR (epidermal growth factor receptor)
- NEDD9 (neural precursor cell expressed, developmentally down-regulated 9)
- BGLAP (bone gamma-carboxyglutamate protein)
- MEF2C (myocyte enhancer factor 2C)
- PTPRZ1 (protein tyrosine phosphatase receptor type Z1)
- PAFAH1B1 (platelet activating factor acetylhydrolase 1b regulatory subunit 1)
- GRM5 (glutamate metabotropic receptor 5)

Genes annotated directly: involved in, ISS; IEA (5):
- CLN3 (CLN3 lysosomal/endosomal transmembrane protein, battenin)
- CCL11 (C-C motif chemokine ligand 11)
- GPRASP3 (G protein-coupled receptor associated sorting protein family member 3)
- S100B (S100 calcium binding protein B)
- PRNP (prion protein (Kanno blood group))

Complexes and other annotated entities (2):
- Amyloid-beta protein 40/42 complex: involved in, IDA PMID:18568035
- Amyloid-beta protein 42 complex: involved in, IDA PMID:18568035

Further genes annotated to more specific terms (124):
ABCA7, ABCC8, ACSS2, ADCY3, ADNP, APOE, ARC, ATAD1, ATXN1, ATXN1L, BCHE, BLOC1S6, BRSK1, CAMK2N1, CAMK4, CARTPT, CEBPB, CHRD, CHRNB2, CIC, CLDN5, CLSTN2, CNTNAP2, CPEB3, CREB1,
CUX2, DCANP1, DEAF1, DLG4, DRD1, DRD2, EGR1, EIF2AK4, EIF4A3, EIF4EBP2, EN1, FEN1, FGF13, FOS, FOXB1, FOXO6, FYN, GPR88, GRIA1, GRIN1, HTR2A, HTT, INSR, JPH3, KAT2A,
KAT2B, KCNK2, KCNK4, KIT, KLK8, LCN2, LDLR, LGMN, LRRN4, MAP1A, MAPK8IP2, MDK, MECP2, MUSK, NDRG4, NETO1, NEUROG1, NF1, NFATC4, NLGN3, NLGN4X, NLGN4Y, NOG, NPAS4, NRGN,
NRXN1, NRXN2, NRXN3, NTF4, NTRK2, NTSR1, OPRK1, OXT, PGRMC1, PIAS1, PJA2, PLCB1, PLK2, PLN, PPP1R9B, PPP3CB, PTN, RAG1, RAPGEF3, RASGRF1, RELN, RGS14, SCN2A, SERPINF1, SHANK1,
SHANK2, SHANK3, SHISA7, SIGMAR1, SLC1A1, SLC6A1, SLC6A4, SRF, STRA6, SYNJ1, SYNPO, SYT11, SYT4, TAC1, TACR2, TACR3, TAFA2, TH, TIFAB, TLR2, TREM2, TUBA1A, VLDLR, YTHDF1
